Stat4 (signal transducer and activator of transcription 4) (part 2 of 3)
Mus musculus, TFLink, small- and large-scale evidence

Targets, continued:
Gm43552, Gm43720, Gm43738, Gm4841, Gm49342, Gm5111, Gm5113, Gm5148, Gm527, Gm5444, Gm5447, Gm5464, Gm5617, Gm6034, Gm6658, Gm7008, Gm8113, Gm8369, Gm9776, Gm9903, Gm9949, Gm9958, Gm9978, Gmcl1, Gmds,
Gmeb2, Gmfb, Gmfg, Gmppa, Gmppb, Gmpr2, Gna11, Gna12, Gnai2, Gnai3, Gnaq, Gnas, Gnb1, Gnb1l, Gnb2, Gne, Gng2, Gng4, Gng5, Gng7, Gngt2, Gnl2, Gnl3, Gnl3l, Gnpat,
Gnpda1, Gnpda2, Gnpnat1, Gnptab, Gnptg, Golga1, Golga2, Golga3, Golga5, Golga7, Golgb1, Golim4, Golph3, Golph3l, Golt1b, Gon4l, Gon7, Gopc, Gorab, Gorasp2, Gosr1, Gosr2, Got1, Got2, Gp5,
Gpaa1, Gpalpp1, Gpam, Gpank1, Gpat3, Gpatch1, Gpatch11, Gpatch2, Gpatch2l, Gpatch3, Gpatch4, Gpatch8, Gpbp1, Gpbp1l1, Gpc1, Gpc2, Gpcpd1, Gpd2, Gphn, Gphr, Gpi1, Gpkow, Gpm6b, Gpn2, Gpn3,
Gpnmb, Gpr108, Gpr132, Gpr137, Gpr137c, Gpr146, Gpr155, Gpr160, Gpr171, Gpr174, Gpr176, Gpr18, Gpr180, Gpr183, Gpr19, Gpr3, Gpr55, Gprasp1, Gprc5a, Gps2, Gpsm1, Gpt2, Gpx1, Gpx4, Gpx8,
Gramd1a, Gramd1b, Gramd2b, Gramd4, Grap, Grb2, Grcc10, Grep1, Grik4, Grik5, Grin1, Gripap1, Grk2, Grk4, Grk5, Grk6, Grn, Grpel1, Grpel2, Grsf1, Grwd1, Gse1, Gsk3a, Gsk3b, Gspt1,
Gstcd, Gstm1, Gstm4, Gsto2, Gstt2, Gstz1, Gtf2a1, Gtf2a2, Gtf2b, Gtf2e1, Gtf2e2, Gtf2f1, Gtf2f2, Gtf2h1, Gtf2h2, Gtf2h3, Gtf2h4, Gtf2h5, Gtf2i, Gtf2ird1, Gtf2ird2, Gtf3a, Gtf3c1, Gtf3c2, Gtf3c3,
Gtf3c5, Gtf3c6, Gtpbp10, Gtpbp2, Gtpbp4, Gtpbp6, Gtse1, Guca2b, Gucd1, Guf1, Guk1, Gxylt1, Gypc, Gys1, Gzf1, Gzmb, Gzmm, H13, H1f2, H1f3, H1f4, H1f8, H2-D1, H2-K1, H2-Q10,
H2-Q4, H2-T10, H2-T22, H2-T23, H2-T24, H2ac11, H2ac13, H2ac15, H2ac18, H2ac20, H2ac21, H2ac22, H2ac23, H2ac25, H2ac4, H2ac6, H2ac7, H2ac8, H2aj, H2ax, H2az1, H2az2, H2bc14, H2bc18, H2bc21,
H2bc22, H2bc3, H2bc4, H2bc7, H2bc9, H3-3a, H3c1, H3c2, H4c1, Hacd2, Hacd3, Hace1, Hacl1, Hacl2, Hadha, Hadhb, Hagh, Haghl, Hap1, Harbi1, Hars1, Hars2, Haspin, Hat1, Haus2,
Haus3, Haus4, Haus5, Haus6, Haus7, Haus8, Havcr2, Hbp1, Hbs1l, Hcar2, Hccs, Hcfc1, Hcfc1r1, Hcfc2, Hcn3, Hcst, Hdac1, Hdac11, Hdac4, Hdac5, Hdac6, Hdac7, Hdc, Hddc2, Hdgf,
Hdgfl2, Hdhd2, Hdhd3, Hdhd5, Hdlbp, Heatr1, Heatr3, Heatr5a, Heatr5b, Heatr6, Heca, Hectd1, Hectd2, Heg1, Helb, Helq, Helz2, Hemgn, Hemk2, Hepacam2, Herc1, Herc2, Herc4, Herpud1, Herpud2,
Hexb, Hexd, Hexim1, Hexim2, Hfm1, Hgfac, Hgh1, Hgs, Hhat, Hhex, Hibadh, Hibch, Hic1, Hif1a, Hif1an, Higd1a, Higd2a, Hikeshi, Hilpda, Hinfp, Hint1, Hint3, Hipk1, Hipk3, Hirip3,
Hist1h2ap, Hivep1, Hivep2, Hivep3, Hjurp, Hk1, Hlf, Hltf, Hmbox1, Hmg20b, Hmga1, Hmgb1, Hmgb3, Hmgcr, Hmgcs1, Hmgn2, Hmgxb3, Hmgxb4, Hmmr, Hmox1, Hmox2, Hnrnpa1, Hnrnpa2b1, Hnrnpa3, Hnrnpab,
Hnrnpc, Hnrnpd, Hnrnpdl, Hnrnpf, Hnrnph1, Hnrnph2, Hnrnph3, Hnrnpk, Hnrnpl, Hnrnpm, Hnrnpr, Hnrnpu, Hnrnpul1, Homer1, Homez, Hook1, Hook2, Hoxa7, Hoxb5, Hoxc10, Hoxc5, Hp1bp3, Hpf1, Hpn, Hprt1,
Hps1, Hps4, Hps5, Hps6, Hras, Hrh1, Hs1bp3, Hs2st1, Hs3st3b1, Hs6st1, Hsbp1, Hscb, Hsd11b1, Hsd17b12, Hsd17b14, Hsd17b7, Hsd17b8, Hsd3b7, Hsdl1, Hsdl2, Hsf1, Hsf2, Hsf2bp, Hsp90aa1, Hsp90ab1,
Hsp90b1, Hspa13, Hspa14, Hspa4, Hspa4l, Hspa5, Hspa8, Hspa9, Hspb6, Hspb7, Hspb9, Hspbap1, Hspbp1, Hspd1, Hspe1, Hsph1, Htatsf1, Htra2, Hus1, Huwe1, Hyal3, Hycc1, Hyls1, Hyou1, Hypk,
Iah1, Iars1, Iba57, Ibtk, Ica1, Icam1, Icam2, Icam5, Ice1, Icmt, Icos, Id2, Id3, Idh1, Idh3a, Idh3b, Idh3g, Idi1, Idnk, Ids, Idua, Ier2, Ier5, Ifi204, Ifi206,
Ifi209, Ifi27, Ifi27l2a, Ifi35, Ifi47, Ifih1, Ifit1, Ifit1bl2, Ifit2, Ifit3b, Ifitm3, Ifitm7, Ifnar1, Ifng, Ifngr2, Ifnlr1, Ifrd1, Ifrd2, Ift122, Ift140, Ift172, Ift20, Ift22, Ift25, Ift27,
Ift38, Ift43, Ift46, Ift52, Ift54, Ift56, Ift57, Ift70b, Ift74, Ift80, Ift81, Ift88, Igbp1, Igf2bp2, Igf2bp3, Igf2r, Ighj1, Ighj2, Ighmbp2, Igsf8, Igsf9, Igtp, Iigp1, Ik, Ikbip,
Ikbkb, Ikbke, Ikbkg, Ikzf2, Ikzf3, Ikzf4, Ikzf5, Il10rb, Il12rb1, Il12rb2, Il15ra, Il16, Il17rd, Il18r1, Il18rap, Il1r2, Il1rap, Il1rl1, Il2, Il20ra, Il20rb, Il21r, Il23a, Il24, Il27ra,
Il2ra, Il2rb, Il2rg, Il3, Il31, Il3ra, Il4i1, Il4ra, Il6, Il6st, Il7r, Ilf2, Ilf3, Ilk, Ilkap, Ilrun, Immp1l, Immt, Imp4, Impa1, Impdh1, Impdh2, Inafm1, Incenp, Inf2,
Ing1, Ing2, Ing3, Ing4, Ing5, Inhca, Inip, Inka1, Ino80, Ino80b, Ino80c, Ino80d, Ino80e, Inpp1, Inpp4a, Inpp4b, Inpp5a, Inpp5b, Inpp5d, Inpp5e, Inpp5f, Inpp5k, Insig2, Ints1, Ints10,
Ints11, Ints12, Ints13, Ints14, Ints2, Ints3, Ints4, Ints5, Ints6, Ints9, Intu, Invs, Ip6k1, Ip6k2, Ipcef1, Ipmk, Ipo11, Ipo13, Ipo4, Ipo5, Ipo7, Ipo8, Ipo9, Ipp, Ippk,
Iqcc, Iqce, Iqcf1, Iqcf4, Iqcg, Iqch, Iqck, Iqgap1, Iqgap2, Iqgap3, Iqsec1, Irag2, Irak1bp1, Irak2, Irak3, Irak4, Irf1, Irf2, Irf2bp1, Irf2bp2, Irf2bpl, Irf4, Irf6, Irf7, Irf8,
Irf9, Irgm1, Irgm2, Irgq, Irs2, Isca1, Isca2, Iscu, Isg15, Isg20, Isg20l2, Islr2, Ism1, Isoc1, Isoc2a, Isoc2b, Ist1, Isy1, Itch, Itfg1, Itfg2, Itga2b, Itga4, Itga6, Itga8,
Itga9, Itgal, Itgav, Itgb1, Itgb1bp1, Itgb2, Itgb3bp, Itgb8, Itih1, Itih5, Itk, Itpa, Itpk1, Itpka, Itpkb, Itpkc, Itpr1, Itpr3, Itprid2, Itprip, Itsn1, Itsn2, Ivd, Ivns1abp, Iws1,
Izumo1, Izumo1r, Izumo4, Jade2, Jak1, Jak2, Jak3, Jakmip1, Jaml, Jarid2, Jdp2, Jkamp, Jmjd1c, Jmjd4, Jmjd6, Jmjd7, Jmy, Josd1, Josd2, Jpt1, Jpt2, Jrk, Jrkl, Jtb, Jun,
Junb, Kansl1, Kansl1l, Kansl2, Kansl3, Kars1, Kash5, Kat14, Kat2b, Kat5, Kat6a, Kat6b, Kat7, Kat8, Katna1, Katnal1, Katnb1, Katnbl1, Katnip, Kazald1, Kbtbd11, Kbtbd2, Kbtbd3, Kbtbd4, Kbtbd6,
Kbtbd7, Kbtbd8, Kcna7, Kcnab1, Kcnab2, Kcnh4, Kcnip2, Kcnk10, Kcnk13, Kcnk5, Kcnk7, Kcnn4, Kcnq5, Kctd10, Kctd12, Kctd13, Kctd18, Kctd20, Kctd3, Kctd5, Kctd6, Kctd7, Kdelr1, Kdelr2, Kdg4,
Kdm1a, Kdm2b, Kdm3a, Kdm3b, Kdm4a, Kdm4b, Kdm4c, Kdm5a, Kdm5b, Kdm5c, Kdm6a, Kdm7a, Kdm8, Kdsr, Keap1, Khdc1a, Khdc4, Khdrbs1, Khnyn, Khsrp, Kiaa0100, Kiaa0895, Kidins220, Kif11, Kif13b,
Kif14, Kif15, Kif16b, Kif18a, Kif20a, Kif20b, Kif21b, Kif22, Kif23, Kif26a, Kif2a, Kif2c, Kif3c, Kif5b, Kif9, Kifbp, Kifc1, Kifc2, Kifc3, Kifc5b, Kin, Kit, Klc3, Klf10, Klf11,
Klf13, Klf16, Klf2, Klf4, Klf7, Klf9, Klhdc10, Klhdc2, Klhdc3, Klhdc4, Klhdc8a, Klhdc8b, Klhdc9, Klhl10, Klhl11, Klhl12, Klhl15, Klhl17, Klhl18, Klhl2, Klhl20, Klhl21, Klhl24, Klhl25, Klhl28,
Klhl3, Klhl35, Klhl36, Klhl4, Klhl6, Klhl7, Klhl8, Klhl9, Klra3, Klra5, Klrb1c, Klrc2, Klrc3, Klrd1, Klre1, Klrk1, Kmo, Kmt2a, Kmt2b, Kmt2e, Kmt5b, Kmt5c, Knl1, Knop1, Knstrn,
Kntc1, Kpna1, Kpna2, Kpna3, Kpna4, Kpnb1, Kptn, Kras, Krcc1, Kremen1, Kremen2, Kri1, Krit1, Krr1, Krtcap2, Ksr1, Kti12, Kxd1, L2hgdh, L3hypdh, Lacc1, Lactb, Lactb2, Lag3, Lair1,
Lamb3, Lamc2, Lamtor1, Lamtor2, Lamtor3, Lamtor4, Lamtor5, Lancl1, Lap3, Laptm4a, Laptm5, Large2, Larp1, Larp1b, Larp4, Larp4b, Larp7, Lars1, Lars2, Las1l, Lasp1, Lat, Lat2, Lats1, Lax1,
Lbh, Lbhd1, Lbhd2, Lbr, Lca5, Lclat1, Lcmt1, Lcmt2, Lcor, Lcorl, Lcp1, Lcp2, Lctl, Ldah, Ldb1, Ldha, Ldlr, Ldlrad4, Ldlrap1, Lef1, Lekr1, Lemd2, Lemd3, Leng8, Leo1,
Leprot, Letm1, Letm2, Lfng, Lgals1, Lgals3, Lgals3bp, Lgals7, Lgals8, Lgi3, Lgi4, Lhx2, Lhx3, Lhx6, Lias, Lig1, Lig3, Lig4, Lilrb4a, Lilrb4b, Limd2, Lime1, Limk1, Limk2, Lims1,
Lin37, Lin52, Lin54, Lin7c, Lin9, Lingo1, Lins1, Lipe, Lipg, Lipt1, Lipt2, Litaf, Lix1l, Llgl1, Llgl2, Llph, Lmbr1, Lmbr1l, Lmbrd1, Lmbrd2, Lmf1, Lmf2, Lmln, Lmna, Lmnb1,
Lmnb2, Lmo2, Lmo4, Lmtk2, Lmtk3, Lnpep, Lnpk, Lnx2, Lonp1, Lonp2, Lonrf1, Lpar2, Lpar5, Lpcat3, Lpcat4, Lpin3, Lpp, Lpxn, Lrba, Lrch1, Lrch3, Lrch4, Lrfn4, Lrif1, Lrig1,
Lrig2, Lrp10, Lrp11, Lrp12, Lrp6, Lrpprc, Lrr1, Lrrc1, Lrrc14, Lrrc2, Lrrc23, Lrrc24, Lrrc27, Lrrc28, Lrrc3c, Lrrc40, Lrrc41, Lrrc42, Lrrc46, Lrrc47, Lrrc49, Lrrc51, Lrrc56, Lrrc57, Lrrc58,
Lrrc59, Lrrc61, Lrrc63, Lrrc66, Lrrc73, Lrrc75a, Lrrc8a, Lrrc8b, Lrrc8c, Lrrc8d, Lrrcc1, Lrrfip1, Lrrfip2, Lrriq3, Lrrk1, Lrrtm2, Lrsam1, Lrwd1, Lsg1, Lsm1, Lsm10, Lsm11, Lsm12, Lsm14a, Lsm14b,
Lsm2, Lsm3, Lsm4, Lsm5, Lsm7, Lsm8, Lsr, Lss, Lta4h, Ltbp2, Ltn1, Ltv1, Luc7l, Luc7l2, Luc7l3, Ly6e, Ly9, Ly96, Lyar, Lypla1, Lypla2, Lyrm1, Lyrm2, Lyrm4, Lyrm7,
Lyrm9, Lysmd1, Lysmd2, Lysmd3, Lyst, Lyzl6, Lztfl1, Lztr1, M6pr, Mab21l3, Macf1, Macir, Maco1, Macrod1, Mad2l1, Mad2l1bp, Madd, Maea, Maf, Mafa, Maff, Mafg, Mafk, Mageb3, Maged2,
Magi2, Magi3, Magoh, Magohb, Magt1, Maip1, Mak16, Malsu1, Malt1, Mamdc4, Maml1, Man1a, Man1b1, Man2a1, Man2b2, Man2c1, Manbal, Manf, Map1lc3a, Map1lc3b, Map1s, Map2k1, Map2k2, Map2k3, Map2k4,
Map2k5, Map2k6, Map2k7, Map3k1, Map3k10, Map3k14, Map3k2, Map3k3, Map3k4, Map3k5, Map3k7, Map3k8, Map4, Map4k1, Map4k2, Map4k4, Map4k5, Map7d1, Map9, Mapda, Mapk1, Mapk11, Mapk14, Mapk1ip1, Mapk1ip1l,
Mapk3, Mapk6, Mapk8, Mapk8ip3, Mapk9, Mapkap1, Mapkapk2, Mapkapk3, Mapkapk5, Mapkbp1, Mapre2, Mapre3, Marchf3, Marchf5, Marchf6, Marf1, Mark2, Mark3, Mars1, Mars2, Maskbp3, Mast3, Mast4, Mastl, Mat2a,
Matcap1, Matk, Matr3, Mau2, Mavs, Max, Mbd2, Mbd3, Mbd4, Mbd5, Mbip, Mblac2, Mbnl1, Mboat7, Mbtd1, Mc5r, Mcat, Mcee, Mcf2l, Mcfd2, Mcl1, Mcm10, Mcm2, Mcm3, Mcm3ap,
Mcm4, Mcm7, Mcm8, Mcmbp, Mcoln1, Mcph1, Mcrip1, Mcrs1, Mctp1, Mctp2, Mcts1, Mcu, Mcub, Mcur1, Mdc1, Mdfi, Mdfic, Mdh1, Mdh1b, Mdh2, Mdm2, Mdm4, Mdn1, Mdp1, Mea1,
Meaf6, Meak7, Mecp2, Mecr, Med1, Med10, Med11, Med12, Med13, Med13l, Med14, Med15, Med16, Med17, Med18, Med20, Med22, Med24, Med25, Med27, Med28, Med29, Med30, Med31, Med4,
Med6, Med7, Med8, Med9, Mef2a, Megf10, Megf11, Megf8, Megf9, Mei1, Meig1, Men1, Mepce, Mertk, Mesd, Metap1, Metap1d, Metap2, Metrnl, Mettl1, Mettl13, Mettl14, Mettl15, Mettl16, Mettl17,
Mettl18, Mettl2, Mettl21a, Mettl21c, Mettl22, Mettl23, Mettl25, Mettl25b, Mettl26, Mettl3, Mettl4, Mettl5, Mettl6, Mettl8, Mettl9, Mex3b, Mex3c, Mex3d, Mfap1a, Mfap1b, Mff, Mfhas1, Mfn1, Mfn2, Mfng,
Mfsd1, Mfsd11, Mfsd12, Mfsd8, Mga, Mgat1, Mgat2, Mgat4a, Mgat4b, Mgat5, Mgat5b, Mgme1, Mgmt, Mgst3, Mia2, Mia3, Mib2, Mical1, Micos10, Micos13, Micu1, Micu2, Mid1, Mideas, Midn,
Mief1, Mief2, Mien1, Mier1, Mif4gd, Miip, Milr1, Mindy2, Mindy3, Mindy4, Mink1, Minpp1, Mios, Mipep, Mipol1, Mis12, Mis18a, Mis18bp1, Mitd1, Mitf, Mix23, Mkks, Mkln1, Mknk1, Mknk2,
Mkrn1, Mkrn2, Mlana, Mlec, Mlf2, Mlh1, Mlh3, Mllt1, Mllt10, Mllt11, Mllt3, Mlst8, Mlx, Mlxip, Mlycd, Mmaa, Mmab, Mmachc, Mmadhc, Mmd, Mmgt1, Mmgt2, Mmp17, Mmp9, Mms22l,
Mmut, Mnat1, Mnd1, Mns1, Mnt, Mob1a, Mob1b, Mob2, Mob3a, Mob3b, Mob3c, Mob4, Mocs1, Mocs3, Mogat1, Mogs, Mok, Mon1a, Mon1b, Mon2, Morc2a, Morc3, Morf4l1, Morf4l2, Morn1,
Morn5, Mospd1, Mospd3, Moxd2, Mpc1, Mpc2, Mpdu1, Mpg, Mphosph10, Mphosph6, Mphosph8, Mphosph9, Mplkip, Mpnd, Mpp1, Mpp4, Mpp7, Mpst, Mpv17, Mpv17l, Mpv17l2, Mpz, Mpzl3, Mre11a, Mrfap1,
Mrgbp, Mri1, Mrm1, Mrm2, Mrm3, Mrnip, Mro, Mroh1, Mroh7, Mroh8, Mrpl1, Mrpl10, Mrpl11, Mrpl12, Mrpl13, Mrpl14, Mrpl15, Mrpl16, Mrpl17, Mrpl18, Mrpl19, Mrpl2, Mrpl20, Mrpl21, Mrpl23,
Mrpl24, Mrpl27, Mrpl28, Mrpl3, Mrpl30, Mrpl32, Mrpl33, Mrpl34, Mrpl35, Mrpl37, Mrpl39, Mrpl41, Mrpl42, Mrpl43, Mrpl44, Mrpl45, Mrpl48, Mrpl49, Mrpl50, Mrpl51, Mrpl52, Mrpl54, Mrpl55, Mrpl58, Mrpl9,
Mrps10, Mrps12, Mrps14, Mrps15, Mrps16, Mrps17, Mrps18a, Mrps18b, Mrps18c, Mrps2, Mrps21, Mrps22, Mrps23, Mrps24, Mrps25, Mrps26, Mrps27, Mrps30, Mrps31, Mrps33, Mrps35, Mrps5, Mrps7, Mrps9, Mrrf,
Mrs2, Mrtfa, Mrto4, Ms4a4b, Ms4a6b, Msh3, Msh6, Msl2, Msmo1, Msn, Msto1, Mt1, Mt2, Mt3, Mta2, Mtarc2, Mtbp, Mtch1, Mtch2, Mtco2, Mtcp1, Mtdh, Mterf3, Mterf4, Mtf1,
Mtf2, Mtfmt, Mtfp1, Mtfr1, Mtfr1l, Mtfr2, Mtg1, Mtg2, Mthfd1, Mthfd1l, Mthfr, Mthfs, Mthfsd, Mtif2, Mtif3, Mtln, Mtmr1, Mtmr10, Mtmr12, Mtmr14, Mtmr2, Mtmr3, Mtmr6, Mtnap1, Mto1,
Mtor, Mtpap, Mtres1, Mtrex, Mtrf1l, Mttp, Mturn, Mtx1, Mtx3, Muc1, Mul1, Mus81, Mutyh, Mvb12a, Mvd, Mvk, Mvp, Mxd1, Mxd4, Mxi1, Mxra8, Myb, Mybbp1a, Mybl2, Myc,
Mycbp, Mycbp2, Mycl, Mycn, Myd88, Mydgf, Myg1, Myh10, Myh9, Myl12a, Myl4, Myl6, Myl6b, Mylip, Mynn, Myo10, Myo18a, Myo19, Myo1c, Myo1g, Myo6, Myo7a, Myo9a, Myo9b, Myorg,
Mypop, Mysm1, Mzf1, Mzt1, Mzt2, N4bp1, N4bp2, N4bp2l1, N4bp2l2, N4bp3, Naa12, Naa15, Naa16, Naa20, Naa25, Naa30, Naa35, Naa38, Naa40, Naa60, Naaa, Nab1, Nab2, Nabp1, Nabp2,
Nacc1, Nacc2, Nadk, Nadk2, Nadsyn1, Naf1, Nagk, Nagpa, Nampt, Nanos1, Nanos2, Nanp, Nans, Nap1l1, Nap1l4, Napa, Napepld, Napg, Narf, Nars1, Nars2, Nasp, Nat10, Nat8f4, Nat9,
Natd1, Naxd, Naxe, Nbas, Nbeal1, Nbeal2, Nbn, Nbr1, Ncald, Ncapd2, Ncapg, Ncapg2, Ncaph, Ncaph2, Ncbp1, Ncbp2, Ncbp2as2, Ncbp3, Ncdn, Nceh1, Ncf1, Ncf4, Nckap1l, Nckipsd, Ncln,
Ncoa2, Ncoa4, Ncoa7, Ncor2, Ncr1, Ncstn, Ndc1, Ndc80, Ndel1, Ndfip1, Ndfip2, Ndnf, Ndor1, Ndrg1, Ndrg3, Ndrg4, Ndufa10, Ndufa11, Ndufa12, Ndufa2, Ndufa3, Ndufa5, Ndufa6, Ndufa7, Ndufa8,
Ndufa9, Ndufab1, Ndufaf2, Ndufaf3, Ndufaf4, Ndufaf5, Ndufaf6, Ndufaf7, Ndufaf8, Ndufb10, Ndufb2, Ndufb5, Ndufb6, Ndufb7, Ndufb8, Ndufb9, Ndufc1, Ndufc2, Ndufs1, Ndufs2, Ndufs3, Ndufs4, Ndufs5, Ndufs6, Ndufs7,
Ndufs8, Ndufv1, Ndufv2, Ndufv3, Neb, Nebl, Necap1, Necap2, Nectin2, Nedd1, Nedd4l, Nedd8, Nedd9, Neil3, Nek1, Nek11, Nek3, Nek4, Nek7, Nek8, Nelfa, Nelfb, Nelfe, Nemf, Nemp1,
Nemp2, Net1, Neu3, Neurl3, Nf2, Nfat5, Nfatc2, Nfatc2ip, Nfatc3, Nfe2l1, Nfe2l2, Nfia, Nfic, Nfkb1, Nfkb2, Nfkbia, Nfkbib, Nfkbid, Nfkbie, Nfkbil1, Nfkbiz, Nfs1, Nfu1, Nfx1, Nfxl1,
Nfya, Nfyb, Ngdn, Ngly1, Ngrn, Nhlrc1, Nhlrc3, Nhp2, Niban2, Nicn1, Nif3l1, Nifk, Ninj1, Ninj2, Ninl, Nip7, Nipa2, Nipal1, Nipal3, Nipbl, Nipsnap1, Nisch, Nit1, Nkapd1, Nkapl,
Nkg7, Nkiras1, Nkiras2, Nkrf, Nktr, Nle1, Nlgn2, Nlk, Nln, Nlrp1a, Nlrp1b, Nmbr, Nme1, Nme2, Nme6, Nme7, Nmi, Nmnat2, Nmnat3, Nmt1, Nmt2, Nnt, Noa1, Noazfp, Nob1,
Noc2l, Noc3l, Noc4l, Noct, Nod2, Nol10, Nol11, Nol4l, Nol6, Nol7, Nol8, Nol9, Nolc1, Nom1, Nomo1, Nono, Nop10, Nop14, Nop16, Nop2, Nop53, Nop56, Nop58, Nop9, Nopchap1,
Nos2, Nosip, Nox1, Noxa1, Npas2, Npat, Npc1, Npc2, Npdc1, Npepl1, Npepps, Npff, Nphp3, Nphp4, Nploc4, Npm1, Nprl2, Nprl3, Nr1d1, Nr1h2, Nr1h3, Nr1i2, Nr2c2, Nr2f6, Nr4a1,
Nr4a2, Nr4a3, Nr6a1, Nrarp, Nras, Nrbf2, Nrbp1, Nrdc, Nrde2, Nrg4, Nrip1, Nrm, Nrn1, Nrros, Nrtn, Nrxn2, Nsa2, Nsd3, Nsdhl, Nsf, Nsfl1c, Nsg2, Nsl1, Nsmaf, Nsmce1,
Nsmce2, Nsmce3, Nsmce4a, Nsrp1, Nsun2, Nsun3, Nsun4, Nsun5, Nsun6, Nsun7, Nt5c2, Nt5c3, Nt5c3b, Nt5dc1, Nt5dc3, Nt5e, Nt5m, Ntan1, Ntmt1, Ntn3, Ntpcr, Nub1, Nubp1, Nubp2, Nubpl,
Nucb1, Nucks1, Nucleolin, Nudcd1, Nudcd2, Nudcd3, Nudt1, Nudt13, Nudt16l1, Nudt17, Nudt18, Nudt19, Nudt21, Nudt5, Nudt8, Nudt9, Nuf2, Nufip1, Nufip2, Numb, Numbl, Nup107, Nup133, Nup153, Nup155,
Nup188, Nup205, Nup214, Nup35, Nup37, Nup43, Nup50, Nup54, Nup58, Nup85, Nupr1, Nupr2, Nus1, Nusap1, Nutf2, Nvl, Nxf1, Nxt1, Oard1, Oas3, Oasl2, Oat, Oaz1, Obi1, Obsl1,
Ocel1, Ociad1, Ocln, Ocstamp, Odad1, Odad3, Odaph, Odc1, Odf2, Odf2l, Odr4, Oga, Ogfod1, Ogfod2, Ogfod3, Ogfr, Ogt, Oip5, Oit3, Ola1, Olr1, Oma1, Opa1, Opa3, Opn3,
Or10aa1, Or12j3, Or52b3, Orai1, Orai2, Orc1, Orc3, Orc4, Orc5, Ormdl1, Os9, Osbp, Osbp2, Osbpl11, Osbpl1a, Osbpl2, Osbpl3, Osbpl7, Osbpl8, Osbpl9, Oser1, Osgep, Osgepl1, Osgin2, Osm,
Osmr, Ost4, Ostm1, Otogl, Otub1, Otud1, Otud4, Otud5, Otud6b, Otud7b, Otulin, Otulinl, Ovca2, Oxa1l, Oxct1, Oxnad1, Oxr1, Oxsm, Oxsr1, Oxtr, P2rx3, P2rx7, P2ry1, P2ry10b, P2ry14,
P2ry6, P3h1, P4ha1, P4ha2, P4hb, Pa2g4, Pabir1, Pabpc1, Pabpc4, Pacc1, Pacrg, Pacrgl, Paf1, Pafah1b1, Pafah1b2, Pafah2, Pagr1a, Pagr1b, Paics, Paip1, Paip2, Paip2b, Pak1ip1, Pak2, Pak4,
Pak6, Palb2, Palld, Palm, Pals2, Pan2, Pan3, Pank1, Pank3, Panx1, Paox, Papola, Papolg, Papss1, Paqr3, Paqr8, Pard3, Parg, Park7, Parl, Parn, Parp10, Parp11, Parp14, Parp2,
Parp3, Parp6, Parp9, Parpbp, Pars2, Pask, Pate2, Patl1, Patz1, Paxbp1, Paxip1, Paxx, Pbdc1, Pbk, Pbld1, Pbld2, Pbrm1, Pbx3, Pbx4, Pbxip1, Pcbd2, Pcbp1, Pcbp2, Pcbp3, Pccb,
Pcdh1, Pcdhgb5, Pcdhgc3, Pcdhgc5, Pced1a, Pcf11, Pcgf1, Pcgf3, Pcgf5, Pcgf6, Pcid2, Pcif1, Pcm1, Pcmt1, Pcmtd1, Pcmtd2, Pcna, Pcnp, Pcnt, Pctp, Pcx, Pcyox1l, Pcyt1a, Pcyt2, Pdap1,
Pdcd1, Pdcd10, Pdcd11, Pdcd2, Pdcd2l, Pdcd4, Pdcd5, Pdcd6, Pdcd6ip, Pdcd7, Pdcl3, Pde11a, Pde12, Pde3b, Pde4b, Pde4d, Pde4dip, Pde5a, Pde7a, Pde8a, Pdhb, Pdia3, Pdia4, Pdia5, Pdia6,
Pdik1l, Pdk1, Pdk2, Pdlim1, Pdlim2, Pdlim5, Pdlim7, Pdp1, Pdpk1, Pdpr, Pdrg1, Pds5a, Pds5b, Pdss1, Pdss2, Pdxdc1, Pdxk, Pdyn, Pdzk1ip1, Pebp1, Pecam1, Peds1, Peli1, Pelo, Pemt,
Penk, Pepf, Per1, Per2, Per3, Perp, Pes1, Pet100, Pet117, Pex1, Pex10, Pex11a, Pex11b, Pex11g, Pex12, Pex13, Pex14, Pex16, Pex19, Pex26, Pex3, Pex5, Pex6, Pex7, Pfas,
Pfdn2, Pfdn5, Pfkfb1, Pfkfb2, Pfkfb3, Pfkm, Pfn4, Pfpl, Pgam1, Pgam5, Pgap1, Pgap2, Pgap3, Pgghg, Pggt1b, Pgk1, Pgls, Pglyrp1, Pglyrp2, Pgm2, Pgm2l1, Pgpep1l, Pgrmc1, Pgrmc2, Pgs1,
Phactr1, Phactr4, Phax, Phb1, Phb2, Phc2, Phc3, Phf1, Phf11a, Phf11b, Phf12, Phf13, Phf14, Phf19, Phf20, Phf20l1, Phf21b, Phf23, Phf3, Phf5a, Phf7, Phf8, Phgdh, Phip, Phkb,
Phkg2, Phlda1, Phldb2, Phlpp1, Phlpp2, Phospho1, Phospho2, Phpt1, Phrf1, Phtf1, Phtf2, Phyh, Phykpl, Pi4k2a, Pi4ka, Pias1, Pias2, Pias3, Picalm, Pierce2, Piezo1, Pif1, Piga, Pigb, Pigc,
Pigf, Pigh, Pigk, Pigm, Pigo, Pigq, Pigs, Pigt, Pigu, Pigv, Pigw, Pih1d1, Pih1d2, Pik3c2a, Pik3c3, Pik3ca, Pik3cb, Pik3ip1, Pik3r1, Pik3r2, Pik3r3, Pik3r4, Pik3r5, Pik3r6, Pikfyve,
Pim2, Pim3, Pin1, Pin4, Pink1, Pinlyp, Pinx1, Pip4k2a, Pip4k2b, Pip4k2c, Pip4p1, Pip5k1a, Pip5k1c, Pip5kl1, Pisd, Pithd1, Pitpna, Pitpnb, Pitpnc1, Pitpnm2, Pitpnm3, Pitrm1, Pitx3, Pja1, Pkd1,
Pkib, Pkm, Pkn1, Pkn2, Pkn3, Pknox1, Pla2g15, Pla2g6, Plaa, Plagl1, Plagl2, Plat, Plcd1, Plch2, Plcxd2, Pld3, Plec, Plek, Plekha1, Plekha4, Plekha5, Plekha6, Plekha8, Plekhb2, Plekhf1,
Plekhf2, Plekhg2, Plekhj1, Plekhm1, Plekho2, Plgrkt, Plin3, Plk1, Plk2, Plk3, Plk4, Plod3, Plp2, Plpp2, Plpp6, Plppr2, Plscr1, Plscr2, Plscr3, Plxnc1, Pmaip1, Pmepa1, Pml, Pmm2, Pmpca,
Pmpcb, Pms1, Pms2, Pmvk, Pnck, Pnisr, Pnkd, Pnkp, Pnn, Pno1, Pnp, Pnpla2, Pnpla6, Pnpla7, Pnpla8, Pnpo, Pnpt1, Pnrc1, Poc1a, Poc1b, Poc5, Podnl1, Podxl, Pofut1, Pofut2,
Pogk, Poglut1, Pogz, Pola2, Polb, Pold1, Pold2, Pold3, Poldip2, Poldip3, Pole, Pole3, Pole4, Polg, Polg2, Polh, Poli, Polk, Poll, Polm, Poln, Polq, Polr1a, Polr1b, Polr1c,
Polr1d, Polr1e, Polr1f, Polr1g, Polr2a, Polr2b, Polr2c, Polr2d, Polr2e, Polr2f, Polr2g, Polr2h, Polr2j, Polr2k, Polr2m, Polr3a, Polr3b, Polr3c, Polr3d, Polr3e, Polr3f, Polr3g, Polr3gl, Polr3h, Polr3k,
Pom121, Pomgnt1, Pomk, Pomp, Pomt1, Pop1, Pop4, Pop5, Pop7, Por, Pot1a, Pot1b, Pou2af1, Pou2f1, Pou2f2, Pou5f1, Pou6f1, Ppa1, Ppa2, Ppan, Ppard, Ppat, Ppcdc, Ppcs, Ppdpf,
Ppfia1, Ppfia3, Pphln1, Ppia, Ppib, Ppid, Ppie, Ppif, Ppig, Ppih, Ppil2, Ppil3, Ppil4, Ppip5k1, Ppip5k2, Ppm1a, Ppm1d, Ppm1f, Ppm1g, Ppm1h, Ppm1k, Ppm1l, Ppme1, Ppox, Ppp1cb,
Ppp1cc, Ppp1r10, Ppp1r11, Ppp1r12a, Ppp1r12b, Ppp1r12c, Ppp1r13b, Ppp1r13l, Ppp1r14b, Ppp1r15a, Ppp1r15b, Ppp1r16a, Ppp1r16b, Ppp1r1b, Ppp1r21, Ppp1r37, Ppp1r7, Ppp1r8, Ppp1r9a, Ppp1r9b, Ppp2ca, Ppp2cb, Ppp2r1a, Ppp2r2a, Ppp2r2d,
Ppp2r5a, Ppp2r5b, Ppp2r5d, Ppp3ca, Ppp3cb, Ppp3cc, Ppp3r1, Ppp4c, Ppp4r1, Ppp4r2, Ppp4r3a, Ppp4r3b, Ppp4r4, Ppp6c, Ppp6r1, Pprc1, Ppt1, Ppwd1, Pqbp1, Pradc1, Praf2, Pramel12, Prc1, Prcc, Prcd,
Prcp, Prdm1, Prdm10, Prdm14, Prdm4, Prdm9, Prdx1, Prdx2, Prdx3, Prdx5, Preb, Prelid1, Prelid2, Prelid3b, Prep, Prepl, Prf1, Prickle1, Prim1, Prim2, Primpol, Prkab1, Prkab2, Prkacb, Prkag1,
Prkag2, Prkar1a, Prkar1b, Prkar2a, Prkar2b, Prkca, Prkcb, Prkce, Prkch, Prkcsh, Prkd2, Prkd3, Prkdc, Prkn, Prkrip1, Prkx, Prmt2, Prmt3, Prmt5, Prmt7, Prmt9, Prn, Prnd, Prnp, Prodh,
Prop1, Prorsd1, Pros1, Proser1, Proser3, Prpf18, Prpf19, Prpf3, Prpf31, Prpf38a, Prpf38b, Prpf39, Prpf4, Prpf40a, Prpf4b, Prpf6, Prpf8, Prps1, Prps1l3, Prpsap1, Prpsap2, Prr11, Prr13, Prr14, Prr14l,
Prr5l, Prrc1, Prrc2c, Prrg2, Prrg4, Prss16, Prss32, Prss36, Prtg, Prxl2a, Prxl2b, Prxl2c, Psap, Psat1, Psd4, Psen1, Psen2, Psenen, Psg16, Psma1, Psma2, Psma3, Psma4, Psma5, Psma6,
Psmb1, Psmb10, Psmb2, Psmb3, Psmb4, Psmb5, Psmb6, Psmb7, Psmb9, Psmc1, Psmc2, Psmc3, Psmc3ip, Psmc4, Psmc5, Psmc6, Psmd1, Psmd11, Psmd12, Psmd13, Psmd14, Psmd2, Psmd3, Psmd5, Psmd6,
Psmd7, Psmd8, Psmd9, Psme1, Psme2, Psme3, Psme3ip1, Psme4, Psmf1, Psmg1, Psmg2, Psmg3, Psph, Pstk, Pstpip1, Ptbp1, Ptbp3, Ptcd1, Ptcd2, Ptcd3, Ptch1, Ptdss2, Pten, Ptger1, Ptger4,
Ptges2, Ptges3, Ptges3l, Ptgr2, Ptgs1, Ptgs2, Ptk2, Ptk2b, Ptk7, Ptma, Ptov1, Ptp4a1, Ptp4a2, Ptpa, Ptpdc1, Ptpn1, Ptpn11, Ptpn12, Ptpn18, Ptpn2, Ptpn21, Ptpn22, Ptpn23, Ptpn4, Ptpn5,
Ptpn6, Ptpn7, Ptprc, Ptpre, Ptprs, Ptpru, Ptrh1, Ptrh2, Ptrhd1, Pts, Pttg1, Pttg1ip, Pum1, Pum2, Pum3, Pura, Purb, Purg, Pus1, Pus10, Pus3, Pus7l, Pusl1, Pvr, Pwp1,
Pwp2, Pwwp2a, Pwwp2b, Pxk, Pxmp2, Pxmp4, Pxn, Pxylp1, Pycr1, Pycr3, Pym1, Pyroxd1, Qars1, Qdpr, Qki, Qng1, Qpctl, Qrich1, Qsox1, Qtgal, Qtman, Qtrt2, R3hcc1l, R3hdm1, Rab10,
Rab11a, Rab11b, Rab11fip1, Rab11fip3, Rab11fip4, Rab12, Rab13, Rab14, Rab18, Rab1a, Rab1b, Rab21, Rab22a, Rab24, Rab27a, Rab28, Rab29, Rab2a, Rab2b, Rab30, Rab32, Rab33b, Rab35, Rab37, Rab39b
